# Andersen Tawil syndrome

Organism: Homo sapiens
Source: Enrichr library Rare Diseases GeneRIF ARCHS4 Predictions
Set type: genes associated with a disease
Resource: https://www.ncbi.nlm.nih.gov/gene/about-generif

Genes (200):
LILRB4, NINJ1, GPR84, SLC66A2, NIBAN2, TICAM1, CXCL3, ANXA11, SPSB1, RAB7B, ACSL1, RILP, ESRRA, TNFAIP2, GNS, SRXN1, CHMP4B, ABCD1, RXRA, CREG1, HELZ2, MAFG, TNS3, C1QC, IRAK2,
SQOR, SNX9, RAPGEF1, SLC16A3, TMBIM1, SLC4A2, CLCN7, METRNL, NIPAL4, AKT1S1, POR, H6PD, CD68, TFE3, DNM2, GRINA, PC, ICAM1, PPP1R12C, MOB3C, MINK1, SIRPA, CLTB, LRP1, ADORA2A,
MYO1C, IL13RA1, MAP2K3, LMNA, NR1H3, OGFR, P4HB, ACP2, MSC, ALDH4A1, FTL, CTSZ, VPS37C, MYO9B, MFN2, NFKB1, TNFRSF1A, ZC3H12A, NFKB2, KHNYN, CD274, LACTB, TAOK2, SOCS3, G0S2,
SPHK1, SQSTM1, RAB5C, SOD2, SLC15A3, NAPA, DPP7, PPARD, IFNGR2, ARHGEF11, TRAF1, MAPKAPK2, SLC43A2, ABTB2, SLC2A6, PNPLA6, AMPD3, ACADVL, PLXNB2, TSPAN4, TOM1, LDHD, CYP27A1, ARHGEF10L, CD163,
CCR5, PFKFB3, EPOP, OSGIN1, HEXB, FOSL2, WDR81, TBC1D2B, GAK, PSAP, PLAUR, ISY1-RAB43, RNH1, SDF4, CEBPB, BCL3, CXCL2, NECTIN2, ZDHHC5, TPCN1, APH1A, GAA, ARHGAP31, DRAM1, CTSA,
IER3, LILRB2, MGAT1, ZNF710, ATP13A3, CLUH, RAB20, GSN, INF2, MMP19, PLEKHM2, WI2-1896O14.1, IL1B, ITPKC, DHX58, TNFRSF1B, RNF19B, TMEM127, KIF1C, TMEM63B, MVP, SERPINB2, EPHX1, PTGS2, FLII,
MOGS, MGAT4B, RAB35, MAFK, OGDH, PTPN1, RIPK1, RELB, PPIF, EMILIN2, PRKCD, EHD1, GRAMD1A, PILRA, EHBP1L1, CLPTM1, ANAPC2, UNC93B1, NAGLU, ZNF865, TRIP10, FCGRT, IL1RN, CCRL2, NFE2L1,
CTSB, SBNO2, FTH1, GRN, PIM3, TPRA1, TRIM25, ELL, STK40, TYMP, SRC, UPF1, CTSL, LAMP1, MAN2B1, INSIG1, SIGLEC1, FURIN, RRBP1, TNIP1, LRP10, CAPNS1, NUCB1, PNPLA2, CTSD
